Organism: Homo sapiens
Source: DGIdb

Targets (9):
- ADRA2C (adrenoceptor alpha 2C): inhibitor; GuideToPharmacology
- APEX1 (apurinic/apyrimidinic endodeoxyribonuclease 1): DTC
- BLM (BLM RecQ like helicase): DTC
- FEN1 (flap structure-specific endonuclease 1): DTC
- KCNH2 (potassium voltage-gated channel subfamily H member 2): DTC
- POLI (DNA polymerase iota): DTC
- POLK (DNA polymerase kappa): DTC
- RECQL (RecQ like helicase): DTC
- WRN (WRN RecQ like helicase): DTC

Compound: JP1302
